Organism: Homo sapiens
Source: miEAA, miRTarBase mature

microRNAs (1):
- hsa-miR-20a-5p

microRNA set: PHYH
